# feedback

Organism: Homo sapiens
Source: Harmonizome dataset Phosphosite Textmining Biological Term Annotations
Set type: biological term
Association: protein-biological term associations by occurrence of biological term in abstracts of publications describing phosphosite on protein
Measurement: association by text-mining

Genes (244):
RYR2, CDCA2, CAV1, FYN, ADCY8, IKBKG, AVEN, TAX1BP1, DISC1, RET, LRRK1, PLCG1, BRAF, GYS1, PAK1, PPP1R14A, PPP1R12A, FGFR1, CCNB1, INSR, DUSP6, SYK, STK17B, NOXA1, HDAC6,
VANGL2, PML, CCND1, WWTR1, SPI1, PPP2R5D, GAB2, SOX9, PDGFRB, URI1, NFE2L2, TSC2, PKM, MTOR, PTPRE, ABL2, RACGAP1, TTI1, MAPK14, CRY2, POLR2A, PRKD1, ITPR1, HSF1, LCK,
VTN, PTPN18, RHOA, FOXO3, ADRB2, TP53BP1, OPTN, CRTC2, TRPC6, TCF3, GIT1, IFI16, RGS9, HSPB1, MAP3K5, BMAL1, FANCM, GLI1, KCNMA1, PLK1, SMAD2, PLCB1, RELA, RGS13, PRKDC,
AKT2, TNFAIP3, GSK3A, MAPK8, CACNA1H, STAT5A, PTPN1, ADCY3, STAT1, SHC1, FAF1, GUCY1A1, ADAM17, ANXA2, SOCS3, PIKFYVE, EZR, TRPC3, GAP43, MTMR2, TRIP6, PIK3CG, CAMKK1, KDR, SMAD1,
SIK2, STAT3, DAPK1, DUSP1, TP53, MAPKAPK2, ZAP70, PIM1, VAV1, PLN, EGFR, AJUBA, CREB1, GRK2, ARRB1, ACACA, NR3C1, MAPK9, SYN1, DUSP4, P2RX7, LRP6, ABL1, GRM1, RPS6,
SPRY2, LAT, BLNK, WEE1, PDE4D, STAR, EPOR, PDE6G, GSK3B, CHEK2, CSF3R, CLCN3, GCH1, CHUK, TBXA2R, ZNHIT1, CTNNB1, EPHB2, GMFB, IRS1, PRDX1, CRY1, MAP2K1, PER2, SLC12A1,
CLOCK, CDKN1B, PXN, GUCY1B1, LEPR, DAXX, PRC1, GRB10, CDC25C, SLC12A5, MAP3K7, MDM2, JAK2, TH, IL6ST, EIF4EBP1, FZD3, KCNB1, SRC, KIT, PIAS1, GFPT1, MDM4, JUN, RAF1,
KSR1, GRM7, PHLDA1, DEPTOR, AKT1, AKT1S1, TBCB, CCDC88A, EPHA4, CASR, PTK2, PARN, LIPE, CNGA1, NFKBIA, NOS3, SNAP25, PSMC5, CDK1, CBX4, RCAN1, SOS1, BAD, PEBP1, CAD,
HSPA9, NOS1, MAPK3, IRAK4, TELO2, H2AC13, FADD, EPHA2, PIK3R1, STK4, ITPR2, H3C1, CARD11, PTEN, NFKBIB, ATM, MAP2K2, ACTN1, SIK1, RCHY1, PPP1R1B, TAB1, BTK, PDE8A, SGK1,
PRKAA1, LCP2, MAPT, CALD1, VASP, RICTOR, GAB1, H2AX, RPTOR, CDK7, TEC, RPS6KB1, CHEK1, MAPK1, FABP4, SLC1A6, IKBKB, RGS16, SRR
